Mouse Motor Cortex-cluster-Sst+ C1ql3+ GABAergic Neuron 2
Mus musculus, Enrichr library Azimuth 2023

Set type: marker genes of a cell type
Resource: https://azimuth.hubmapconsortium.org/

Genes (9):
Nxph1, Grin3a, Ntng1, Galntl6, Gm15584, Pla2g4a, Crh, C1ql3, Sst
